GO term: mannan endo-1,6-alpha-mannosidase activity
Species: Schizosaccharomyces pombe
Database: Gene Ontology annotations
Description: Catalysis of the random hydrolysis of (1->6)-alpha-D-mannosidic linkages in unbranched (1->6)-mannans.
Identifier: GO:0008496
Synonyms: endo-alpha-D-mannosidase activity
Parent terms: is a alpha-mannosidase activity
Aspect: molecular function
Evidence codes: IEA electronic annotation; ISM sequence model

Genes annotated directly (4):
- dcw1 (mannan endo-1,6-alpha-mannosidase): enables, IEA
- dfg501 (mannan endo-1,6-alpha-mannosidase): enables, IEA
- dfg502 (mannan endo-1,6-alpha-mannosidase): enables, IEA
- mug191 (alpha-1,6-mannanase): enables, ISM
